# negative regulation of smooth muscle contraction

Organism: Drosophila melanogaster
Source: Gene Ontology annotations
Aspect: biological process
Evidence codes: IDA direct assay

Any process that stops, prevents, or reduces the frequency, rate or extent of smooth muscle contraction.

Genes annotated directly (1):
- Ms (Myosuppressin): involved in, IDA PMID:22613084

Identifier: GO:0045986
Synonyms: down regulation of smooth muscle contraction; down-regulation of smooth muscle contraction; downregulation of smooth muscle contraction
Parent terms: is a regulation of smooth muscle contraction; is a negative regulation of muscle contraction
Regulates: negatively regulates smooth muscle contraction
